Cell type: pterygopalatine ganglion VIP neuron, peripheral nervous system
Species: Homo sapiens
Database: Human Reference Atlas ASCT+B tables
Located in: pterygopalatine ganglion
Organ: peripheral nervous system
References: Uddman (1999) https://doi.org/10.1016/S0006-8993(99)01260-3; https://doi.org/10.1016/S0006-8993(99)01260-3

Protein markers (1):
VIP
